Organism: Homo sapiens
Source: DGIdb

Targets (16):
- GRIN1 (glutamate ionotropic receptor NMDA type subunit 1): negative modulator; ChEMBL, DTC
- GRIN2A (glutamate ionotropic receptor NMDA type subunit 2A): blocker, negative modulator; ChEMBL, DTC, GuideToPharmacology
- GRIN2B (glutamate ionotropic receptor NMDA type subunit 2B): blocker, negative modulator; ChEMBL, GuideToPharmacology
- GRIN2C (glutamate ionotropic receptor NMDA type subunit 2C): blocker, negative modulator; ChEMBL, GuideToPharmacology
- GRIN2D (glutamate ionotropic receptor NMDA type subunit 2D): blocker, negative modulator; ChEMBL, GuideToPharmacology
- GRIN3A (glutamate ionotropic receptor NMDA type subunit 3A): negative modulator; ChEMBL, TEND, TdgClinicalTrial
- GRIN3B (glutamate ionotropic receptor NMDA type subunit 3B): negative modulator; ChEMBL
- UGT1A1 (UDP glucuronosyltransferase family 1 member A1): PharmGKB
- UGT1A10 (UDP glucuronosyltransferase family 1 member A10): PharmGKB
- UGT1A3 (UDP glucuronosyltransferase family 1 member A3): PharmGKB
- UGT1A4 (UDP glucuronosyltransferase family 1 member A4): PharmGKB
- UGT1A5 (UDP glucuronosyltransferase family 1 member A5): PharmGKB
- UGT1A6 (UDP glucuronosyltransferase family 1 member A6): PharmGKB
- UGT1A7 (UDP glucuronosyltransferase family 1 member A7): PharmGKB
- UGT1A8 (UDP glucuronosyltransferase family 1 member A8): PharmGKB
- UGT1A9 (UDP glucuronosyltransferase family 1 member A9): PharmGKB

Compound: KETAMINE HYDROCHLORIDE
